Set: hsa-miR-630
Species: Homo sapiens
Database: Harmonizome dataset TargetScan Predicted Conserved microRNA Targets
Description: microRNA 630. microRNAs (miRNAs) are short (20-24 nt) non-coding RNAs that are involved in post-transcriptional regulation of gene expression in multicellular organisms by affecting both the stability and translation of mRNAs. miRNAs are transcribed by RNA polymerase II as part of capped and polyadenylated primary transcripts (pri-miRNAs) that can be either protein-coding or non-coding. The primary transcript is cleaved by the Drosha ribonuclease III enzyme to produce an approximately 70-nt stem-loop precursor miRNA (pre-miRNA), which is further cleaved by the cytoplasmic Dicer ribonuclease to generate the mature miRNA and antisense miRNA star (miRNA*) products. The mature miRNA is incorporated into a RNA-induced silencing complex (RISC), which recognizes target mRNAs through imperfect base pairing with the miRNA and most commonly results in translational inhibition or destabilization of the target mRNA. The RefSeq represents the predicted microRNA stem-loop. [provided by RefSeq, Sep 2009] (NCBI Entrez Gene Database, 693215)
Link: http://www.targetscan.org/cgi-bin/targetscan/vert_70/targetscan.cgi?mirg=hsa-miR-630
Set type: microRNA
Association: target gene-microRNA associations predicted using conserved miRNA seed sequences
Measurement: association by computational motif search

Genes (187):
LMO3 MFSD6L CDKAL1 ATP1A1 BRPF3 MED13L MEF2D EP300 RFESD ZBTB35 TFAP2B PARP3 PRDM13 BCO2 CDC14A TAPBPL ZNF451 PSIP1 FAM161B MC2R CRKL KCTD21 ST8SIA4 RASGRF1 DCAF13
ZNF354A GGCX NKTR RNF169 LRRC1 THSD7B YTHDF1 CCDC89 H3-3B APBA2 UCHL5 QKI NAB1 KDM3B GRIA2 SPRYD4 NDUFB4 IMPG2 RASAL2 RBFOX2 VAT1L SET AP3B1 ZBTB4 CPEB4
ANKRD40 DIP2B CDH2 HEATR3 ZC3H7B TLK2 TMEM165 SSR1 ST6GAL2 RBM14-RBM4 IL6R KRT83 RBM4 RBM12B SBSPON PLXNC1 THAP2 GLRA4 ZNF148 EMC8 MIA3 SLIT1 AGO2 CHD9 RIC8B
TRAPPC8 MYBL1 SLCO4C1 KBTBD2 MOB1B RIC3 CNTD1 RERE NPAS3 CSGALNACT2 EPHA5 IRF2BP2 PDE10A BRWD3 SLC28A3 SLC71A2 USP34 SIMC1 PEDS1 ARHGAP24 ASXL2 MKNK2 YWHAQ DDIT4 RELL1
CNTLN ELAVL2 EPS15 LMX1A MAN1A2 TGFBR2 SLC71A1 TOB2 TSPAN2 NANOS1 ANK3 C4orf46 PDGFRA TMED7 CCNA2 SLC16A6 RNF144A DNAJC16 DDX19B TNKS2 PSEN1 TMEM248 NUFIP2 YIPF6 PPP2CA
VGLL3 WDR33 ARPP19 MEIS2 MYT1L LRCH2 DOCK5 UBASH3B ECE1 LIN54 CREB1 ACE CEP85L FUNDC2 LRP3 GJC1 SLC19A3 SENP5 FXR1 CBX5 STAG3L4 TMEM167A ARFGEF2 PHLPP2 FAM8A1
PRRT3 MEX3A ATP6V1C2 ZNF469 PPM1A PARVA PHF20L1 ESRRG ZDHHC21 MTDH CCDC71L MAP3K2 KCMF1 AGAP1 ZNF507 KPNA4 ELK4 TAOK1 INO80D NRK CHM SLC23A2 SSPN FOXP2 C1GALT1
STK17B GFPT1 NFAT5 TCF4 PTPRT IGF1R ONECUT2 NOL4L SLC24A2 ZNF704 TMEM135 TMTC3
